Ehlers-Danlos syndrome, kyphoscoliotic type, 2
Homo sapiens, GenCC gene-disease validity submissions

Identifier: MONDO:0013800

Genes (1):
- FKBP14 (FKBP prolyl isomerase 14): moderate (autosomal recessive, Ambry Genetics); strong (autosomal recessive, Genomics England PanelApp); strong (autosomal recessive, Labcorp Genetics (formerly Invitae)) PMID:22265013 PMID:24677762; supportive (autosomal recessive, Orphanet) PMID:22265013; 2 more
